Organism: Homo sapiens
Source: Harmonizome dataset Reactome Pathways 2024
Set type: pathway
Association: protein-pathway associations from curated pathways
Measurement: association by literature curation

Genes (76):
AATF, ABR, AKAP13, APH1A, APH1B, ARHGEF1, ARHGEF10, ARHGEF10L, ARHGEF11, ARHGEF12, ARHGEF15, ARHGEF16, ARHGEF17, ARHGEF18, ARHGEF19, ARHGEF2, ARHGEF26, ARHGEF3, ARHGEF33, ARHGEF35, ARHGEF37, ARHGEF38, ARHGEF39, ARHGEF4, ARHGEF40,
ARHGEF5, ARHGEF6, ARHGEF7, ARHGEF9, BAD, BCL2L11, BEX3, CASP2, CASP3, ECT2, FGD1, FGD2, FGD3, FGD4, GNA13, ITGB3BP, ITSN1, KALRN, MAGED1, MAPK8, MCF2, MCF2L, NCSTN, NET1, NGEF,
NGF, NGFR, OBSCN, PLEKHG2, PLEKHG5, PREX1, PSEN1, PSEN2, PSENEN, RAC1, RASGRF2, RPS27A, SOS1, SOS2, SQSTM1, TIAM1, TIAM2, TRAF6, TRIO, UBA52, UBB, UBC, VAV1, VAV2, VAV3,
YWHAE

Set: Cell death signalling via NRAGE, NRIF and NADE
Link: https://reactome.org/PathwayBrowser/#/R-HSA-204998
